Organism: Mus musculus
Source: DIANA-TarBase v9 (part 2 of 2)

Targets supported by HITS-CLIP, continued:
Tspan12, Tspan14, Tspyl2, Tstd2, Ttc14, Ttc17, Ttc28, Ttc33, Ttc36, Ttc39b, Ttc39c, Ttc7, Ttll4, Ttll5, Ttn, Ttpa, Tubgcp2, Tubgcp3, Tut1, Tut4, Tut7, Tyrobp, Uba6, Ubac2, Ubald1,
Ubap1, Ube2f, Ube2g1, Ubiad1, Ublcp1, Ubn1, Ubn2, Ubox5, Ubp1, Ubr1, Ubr2, Ubr7, Ubtd1, Ubxn7, Uckl1, Ufsp2, Uggt1, Ugt2a3, Ugt2b1, Ugt2b34, Ugt2b35, Ugt2b36, Ugt2b5, Ugt3a1, Uimc1,
Ulk1, Ulk3, Unc119b, Unk, Upb1, Upf2, Upf3a, Upp2, Urb1, Urb2, Uri1, Usf3, Usp10, Usp12, Usp13, Usp2, Usp24, Usp28, Usp31, Usp36, Usp38, Usp39, Usp46, Usp49, Usp6nl,
Uspl1, Utp14b, Utp20, Utp25, Vamp1, Vangl1, Vangl2, Vav2, Vav3, Vcpip1, Vezf1, Vipas39, Virma, Vkorc1, Vkorc1l1, Vldlr, Vopp1, Vps13b, Vps13d, Vps35l, Vps36, Vps54, Vti1a, Vtn, Vwa8,
Vwf, Wapl, Washc4, Wasl, Wbp4, Wdfy2, Wdr24, Wdr44, Wdr59, Wdr7, Wdr77, Wdr89, Wee1, Wfs1, Wipf2, Wrnip1, Wwc1, Wwc2, Wwp1, Xdh, Xiap, Xpo4, Xpo5, Xpo7, Xrcc1,
Xrn1, Xylb, Xylt2, Yes1, Yod1, Ypel2, Ypel5, Ythdc1, Zbed6, Zbtb1, Zbtb10, Zbtb12, Zbtb16, Zbtb18, Zbtb20, Zbtb25, Zbtb34, Zbtb35, Zbtb37, Zbtb38, Zbtb39, Zbtb4, Zbtb41, Zbtb42, Zbtb43,
Zbtb47, Zbtb5, Zbtb7a, Zbtb7c, Zc3h12a, Zc3h12c, Zc3h13, Zc3h4, Zc3h6, Zc3hav1l, Zc4h2, Zcchc14, Zcchc2, Zcchc8, Zdhhc12, Zdhhc18, Zdhhc20, Zdhhc21, Zdhhc24, Zdhhc4, Zdhhc6, Zdhhc7, Zdhhc8, Zeb2, Zfand2a,
Zfand6, Zfc3h1, Zfhx2, Zfhx3, Zfhx4, Zfp113, Zfp142, Zfp148, Zfp248, Zfp251, Zfp275, Zfp280b, Zfp280d, Zfp281, Zfp282, Zfp292, Zfp319, Zfp322a, Zfp324, Zfp358, Zfp36, Zfp362, Zfp365, Zfp367, Zfp384,
Zfp386, Zfp395, Zfp397, Zfp451, Zfp458, Zfp462, Zfp503, Zfp516, Zfp518a, Zfp52, Zfp568, Zfp598, Zfp606, Zfp608, Zfp609, Zfp622, Zfp628, Zfp652, Zfp654, Zfp655, Zfp68, Zfp697, Zfp703, Zfp708, Zfp710,
Zfp764l1, Zfp768, Zfp770, Zfp799, Zfp809, Zfp827, Zfp865, Zfp866, Zfp87, Zfp9, Zfp955a, Zfp961, Zfp971, Zfx, Zfyve9, Zhx1, Zhx3, Zkscan1, Zkscan8, Zmat3, Znfx1, Znrf2, Zscan21, Zscan22, Zswim3,
Zswim4, Zwilch, Zxdb, Zzef1

Targets supported by HITS-CLIP, qCLASH (9):
Cbl, Ep300, Golga4, Mars1, Mob1b, Naa40, Slf2, Tmem38b, Tnrc6a

Targets supported by HITS-CLIP, qCLASH, sRNA-Seq (3):
Anapc1, Gng5, Tuba1a

Targets supported by HITS-CLIP, sRNA-Seq (1906):
1810055G02Rik, 2510009E07Rik, 4833439L19Rik, 5031439G07Rik, 9530068E07Rik, Aaas, Aacs, Aars1, Abca3, Abcd3, Abce1, Abcf2, Abhd4, Abi1, Abi2, Abl1, Ablim1, Abr, Acaca, Acadvl, Acat1, Acin1, Aco2, Acot9, Acox1,
Acsl3, Acsl4, Actb, Actn1, Actn4, Actr10, Actr1a, Actr1b, Actr2, Adam10, Adam12, Adam19, Adam23, Adam9, Adamts1, Adcy6, Add1, Adgra2, Adgrl1, Adgrl2, Adh5, Adi1, Adipor1, Adipor2, Adprh,
Adss2, Aebp1, Afap1, Afdn, Aff4, Agap1, Ago2, Agpat4, Agps, Ahcyl1, Ahcyl2, Ahnak, AI837181, Aifm1, Aimp2, Ak2, Ak3, Akap11, Akap6, Akap9, Alas1, Aldh2, Alg10, Alg2, Alkbh5,
Amfr, Amotl1, Amotl2, Anapc4, Angptl2, Ank, Ank2, Ankfy1, Ankrd11, Ankrd12, Ankrd13a, Ankrd13c, Ankrd17, Ankrd46, Ankrd50, Anln, Anp32e, Anxa1, Anxa2, Anxa6, Anxa7, Aopep, Ap1b1, Ap1g1, Ap1s1,
Ap2a1, Ap2b1, Ap3b1, Ap3d1, Apbb1, Apbb2, Apc, Apex1, Api5, Aplp2, Appbp2, Aprt, Aqr, Arcn1, Arf4, Arf6, Arfgef1, Arhgap10, Arhgap12, Arhgap21, Arhgap28, Arhgap29, Arhgap35, Arhgap5, Arhgdia,
Arhgef2, Arhgef7, Arih1, Arl6ip5, Arl8b, Armc8, Armcx2, Arnt, Arpc1a, Arpc3, Arpc5l, Arpp19, Asap1, Ash2l, Asns, Atad1, Atf2, Atf4, Atf5, Atl3, Atox1, Atp11a, Atp13a3, Atp1a1, Atp1b3,
Atp2b1, Atp2c1, Atp5f1a, Atp5f1b, Atp5f1d, Atp5me, Atp6ap1, Atp6ap2, Atp6v0a1, Atp6v0b, Atp6v1a, Atp6v1b2, Atp6v1c1, Atp6v1e1, Atp8b2, Atrnl1, Atrx, Atxn10, Atxn2, Atxn2l, Atxn7l3, Atxn7l3b, Aup1, Azin1, B230219D22Rik,
B2m, B3galt1, B4galt1, Bace1, Bach1, Bag6, Banf1, Basp1, Bax, Baz1b, Baz2b, BC005537, BC031181, Bcl10, Bcl9l, Bclaf1, Bdh1, Bex3, Bin1, Birc6, Blcap, Bloc1s1, Bltp1, Bltp2, Bmp1,
Bmpr1a, Bmpr2, Bms1, Bnc2, Brd1, Brd2, Brd4, Brd8, Brix1, Brwd1, Bzw1, Bzw2, C1s1, Cab39, Cacna2d1, Cactin, Calcoco1, Cald1, Calm1, Calm3, Calu, Camk2b, Camk2d, Camsap1, Camsap2,
Cand1, Canx, Capn2, Capns1, Caprin1, Capza1, Capzb, Carhsp1, Casc3, Cast, Cav1, Cbfb, Cbx5, Cbx6, Ccar1, Ccdc127, Ccdc186, Ccdc47, Ccdc50, Ccdc80, Ccdc88a, Ccm2, Ccnb2, Ccnd3, Ccnl2,
Ccser2, Cct2, Cct4, Cct7, Cct8, Cd82, Cdc123, Cdc23, Cdc25b, Cdc27, Cdc34, Cdc42, Cdc42bpa, Cdc42ep1, Cdc42ep3, Cdc42se1, Cdh11, Cdh2, Cdip1, Cdk17, Cdk2, Cdk5r1, Cdkn1a, Cdkn1b, Cdon,
Cds2, Cdt1, Cdv3, Cep120, Cep170, Cept1, Cers6, Cfl2, Cggbp1, Chac1, Chd3, Chd4, Chd8, Chd9, Cherp, Chfr, Chmp3, Chmp4b, Chordc1, Chp1, Chtf8, Ciao2a, Cic, Ckap5, Clasp1,
Clasp2, Clcn5, Clcn6, Clcn7, Cldnd1, Clic1, Clic4, Clip1, Clk1, Clptm1l, Cltc, Clu, Cmas, Cmpk1, Cmtm3, Cnn3, Cnot1, Cnot12, Cnot2, Cnot6, Cnot7, Cnot8, Cnot9, Cnr1, Cntfr,
Col12a1, Col18a1, Col1a1, Col1a2, Col3a1, Col4a2, Col5a1, Col5a2, Col5a3, Col6a1, Col6a2, Col6a3, Comt, Copa, Copb1, Copb2, Cope, Copg1, Copz1, Coro1c, Cox19, Cox4i1, Cox5a, Cox6a1, Cox6c,
Cox7a2, Cpd, Cpeb4, Cplx2, Cpne3, Cpne8, Cpsf6, Cpt1a, Cracd, Crbn, Crip2, Cript, Crkl, Crtc2, Csad, Csde1, Cse1l, Csnk1a1, Csnk1d, Csnk1e, Csnk1g3, Csnk2a2, Csrp2, Cst3, Cstb,
Ctbp1, Ctdsp1, Ctdsp2, Ctnna1, Ctnnb1, Ctsa, Ctsd, Ctsl, Cul1, Cul3, Cul4a, Cul4b, Cxcl10, Cxcl12, Cyb5a, Cyb5b, Cyb5r1, Cyb5r3, Cyc1, Cyp51, Cyrib, Cyth3, Daam1, Dab2, Dab2ip,
Dag1, Dars1, Dazap2, Dbn1, Dbnl, Dcaf7, Dcaf8, Dclk1, Dcn, Dcps, Dctn4, Dcun1d3, Dcun1d4, Dcun1d5, Ddah1, Ddb1, Ddit4, Ddr1, Ddrgk1, Ddx17, Ddx21, Ddx39b, Ddx3x, Ddx42, Ddx52,
Ddx56, Ddx6, Dennd5a, Derl1, Desi1, Dgcr2, Dgkz, Dhcr24, Dhrs1, Dhx15, Dhx9, Dicer1, Dip2c, Dkc1, Dld, Dlgap4, Dlst, Dmxl2, Dnaaf9, Dnaja1, Dnaja2, Dnajb1, Dnajb12, Dnajc10, Dnajc13,
Dnajc14, Dnajc5, Dnajc8, Dnm1, Dnpep, Dock4, Dpf2, Dpysl2, Dram2, Drosha, Dst, Dstn, Dtx3, Dtymk, Dvl3, Dync1h1, Dync1i2, Dync1li1, Dync1li2, Dynll2, Dzip3, Ebp, Ech1, Ecm1, Ecpas,
Eef1b2, Eef2, Egr1, Ehd1, Ehd2, Ei24, Eid1, Eif1, Eif1a, Eif1ad, Eif2ak2, Eif2s2, Eif3d, Eif3e, Eif3f, Eif3k, Eif3l, Eif4a2, Eif4b, Eif4e2, Eif4ebp2, Eif4enif1, Eif4g1, Eif4g3, Eif4h,
Eif5, Eif5a, Eif5b, Elk3, Eloa, Elob, Elof1, Elovl1, Elovl5, Elovl6, Emc10, Emc3, Eml4, Emp2, Enah, Enc1, Eno3, Ensa, Epb41l2, Ephb3, Ephx1, Epm2aip1, Epn1, Epn2, Eprs1,
Eps15, Eps15l1, Eps8, Erbin, Erc1, Ergic1, Ergic2, Erp29, Erp44, Errfi1, Esd, Esyt2, Etf1, Ets2, Evl, Exosc10, Ext2, Extl3, F2r, Fads1, Fads2, Fads3, Faf2, Fam114a1, Fam120a,
Fam168b, Fam171a1, Fam234a, Fam32a, Fam3c, Fam91a1, Far1, Farsb, Fasn, Fbh1, Fbln2, Fbln5, Fbn1, Fbxo38, Fbxw11, Fchsd2, Fem1b, Fez1, Fgfr1, Fhl1, Fhl2, Fhl3, Filip1l, Fip1l1, Fis1,
Fkbp10, Fkbp1a, Fkbp3, Fkbp4, Flii, Flna, Flnb, Flnc, Flywch1, Fmr1, Fn1, Fnbp1, Fnbp1l, Fndc3b, Fosl2, Foxm1, Foxn3, Frg1, Frmd4a, Frmd6, Fscn1, Fstl1, Fto, Fubp1, Fubp3,
Fus, Fxr1, Fxr2, Fyn, Fzd1, Fzd2, G3bp1, G3bp2, G6pdx, Gab1, Gabarap, Gabbr1, Gak, Galnt1, Gapvd1, Gars1, Gas1, Gatad2a, Gbf1, Gcsh, Gde1, Gdi1, Gfpt1, Gga1, Ggnbp2,
Ghitm, Ghr, Gigyf2, Git1, Gja1, Glg1, Glipr2, Glmp, Glo1, Glud1, Glyr1, Gmfb, Gna12, Gnai2, Gnai3, Gnaq, Gnaz, Gnb1, Gng2, Gnpda1, Gns, Golga7, Golm2, Golph3, Golt1b,
Gorasp2, Got2, Gpc1, Gpsm2, Gpt2, Gpx8, Grem1, Grina, Grk2, Grk6, Grn, Gsk3a, Gsk3b, Gspt1, Gstm5, Gtf2a1, Gtf2b, Gtf2e2, Gtf2i, Gtf2ird1, Gtf3c1, Gyg1, H13, H1f0, H2-D1,
H2-K1, H2bc18, H3f3b, Hacd3, Hadh, Hadha, Hat1, Hcfc1, Hdac3, Hdgf, Hdlbp, Hectd1, Herc1, Herc2, Herpud1, Higd2a, Hip1, Hjurp, Hk1, Hmbox1, Hmgcr, Hmgn1, Hnrnpa0, Hnrnpa2b1, Hnrnpab,
Hnrnpdl, Hnrnpf, Hnrnph1, Hnrnpm, Hnrnpr, Hnrnpu, Hnrnpul1, Hp1bp3, Hpcal1, Hras, Hs6st1, Hsd17b12, Hsd17b4, Hsd17b7, Hsp90b1, Hspa14, Hspa4, Hspa4l, Hspa5, Hspb8, Hspg2, Hsph1, Huwe1, Hyou1, Iars1,
Ice1, Idh1, Idh2, Idh3g, Ids, Ier3, Ifitm3, Ifnar1, Ift20, Igf2r, Igfbp4, Igfbp6, Igsf3, Ikbip, Il6st, Ilf2, Ilf3, Ilk, Immt, Impact, Impdh1, Inpp4a, Inppl1, Insig1, Ip6k1,
Ip6k2, Ipo4, Ipo5, Ipo7, Ipo9, Iqgap1, Ireb2, Isca2, Isoc1, Ist1, Itfg1, Itga7, Itgb1, Itgb5, Itm2b, Itm2c, Itsn1, Ivns1abp, Jak1, Jarid2, Jmjd1c, Josd1, Jpt1, Kansl2, Kctd17,
Kctd5, Kdelr1, Kdelr2, Kdelr3, Kdm2a, Kdm3b, Kdm4a, Kdm5b, Kidins220, Kif1b, Kif1c, Kif2a, Kif5b, Kifap3, Kifbp, Kirrel1, Klc1, Klf3, Klf6, Klf7, Klhdc10, Klhdc3, Klhl9, Kmt5a, Kpna1,
Kpna3, Kpna6, Kpnb1, Kras, Ktn1, Lamb1, Lamp1, Lamp2, Lap3, Laptm4a, Laptm4b, Larp1, Larp4b, Lars1, Lasp1, Lbh, Lclat1, Ldb1, Ldha, Ldlr, Lgals3, Lgals3bp, Lgals9, Lifr, Limd2,
Lims1, Lin7c, Litaf, Lix1l, Lman1, Lman2, Lmbrd2, Lmna, Lmnb1, Lnpk, Lonp1, Loxl1, Lpcat3, Lpgat1, Lrp1, Lrp12, Lrp6, Lrpap1, Lrrc41, Lrrc58, Lrrc59, Lsm12, Lsm14a, Lta4h, Ltap1,
Ltbp1, Ltbp3, Luc7l2, Luc7l3, Ly6e, Lyar, Lztr1, Lzts2, M6pr, Macf1, Macroh2a1, Mad1l1, Maea, Maged1, Man1b1, Man2a1, Man2b1, Manbal, Maoa, Map1a, Map2k3, Map3k7, Map4, Map4k4, Map7d1,
Mapk1, Mapk8ip3, Mapkap1, Mapkapk2, Mapre3, Marchf5, Marchf6, Marchf7, Marchf8, Marcks, Marcksl1, Mark3, Masp1, Mast2, Mat2a, Matn2, Matr3, Maz, Mbd2, Mbd5, Mbnl1, Mbnl2, Mcfd2, Mcm4, Mdh2,
Mdm2, Mdm4, Med10, Med28, Med8, Mef2a, Men1, Mest, Mex3c, Mfge8, Mfn1, Mfn2, Mga, Mgat4b, Mia3, Mib1, Micu1, Mid1ip1, Midn, Mink1, Mki67, Mkln1, Mknk2, Mkrn1, Mlec,
Mlf2, Mllt11, Mlx, Mmd, Mmp14, Mmp15, Mmp2, Mob1a, Mob4, Mprip, Mrfap1, Mrpl10, Mrpl3, Mrpl45, Mrpl9, Mrps21, Mrps23, Mrps24, Msh2, Msh6, Msl1, Msmo1, Msrb1, Msrb3, mt-Co3,
mt-Cytb, mt-Nd1, mt-Nd4, mt-Nd5, Mt1, Mt2, Mtap, Mtch1, Mtch2, Mtcl1, Mtdh, Mtfr1, Mthfd2, Mtmr3, Mtmr4, Mtrex, Mvb12a, Mxra7, Mxra8, Myadm, Mybbp1a, Mycbp2, Myh10, Myh9, Myo1b,
Myo1c, Myo5a, Myo9a, Myo9b, Myof, Naa15, Naa20, Nabp2, Naca, Nacc1, Nans, Nars1, Nav1, Nav3, Nbr1, Ncam1, Ncapd2, Ncaph2, Ncbp1, Nck1, Nckap1, Ncoa7, Ncor1, Ncstn, Ndel1,
Ndfip1, Ndfip2, Ndrg3, Ndrg4, Ndst1, Ndufa10, Ndufa9, Ndufb8, Ndufb9, Ndufs1, Ndufs2, Ndufv2, Nedd4, Nedd8, Nedd9, Nek9, Nelfcd, Neo1, Net1, Nf1, Nf2, Nfatc3, Nfe2l1, Nfic, Nfix,
Nfx1, Niban2, Nid1, Nid2, Nipbl, Nisch, Nkain1, Nktr, Nlk, Nmt2, Nolc1, Nop14, Nop2, Notch2, Npc2, Nploc4, Nr3c1, Nras, Nrdc, Nrep, Nrn1, Nrp1, Nrp2, Nsd1, Nsd2,
Nsd3, Nsf, Nsfl1c, Nsmf, Nucb1, Nucks1, Nucleolin, Nudt3, Nudt4, Nufip2, Numa1, Nup153, Nup205, Nup58, Nup93, Nxf1, Nxn, Nxt1, Oaf, Oat, Odc1, Ogdh, Ogn, Ogt, Ola1,
Olfm1, Onecut2, Optn, Ormdl3, Osbp, Osbpl8, Osbpl9, Ost4, Oxct1, Oxr1, P3h1, P4ha1, P4hb, Pabpc1, Pabpn1, Pacs2, Pacsin2, Pafah1b1, Paics, Paip1, Paip2, Palld, Pam, Pank3, Papola,
Pard3, Park7, Parp1, Parvb, Pbrm1, Pbx1, Pcbp2, Pcbp4, Pcdhgc3, Pcm1, Pcx, Pcyox1, Pdcd5, Pdcd6, Pdcd6ip, Pde2a, Pde4dip, Pde6d, Pdgfrb, Pdgfrl, Pdha1, Pdia3, Pdia4, Pdia5, Pdia6,
Pdk3, Pdlim2, Pdlim5, Pdpk1, Peg3, Pex5, Pfkm, Pfkp, Pgm1, Pgrmc1, Phf2, Phf20, Phf21a, Phf23, Phf3, Phyh, Pi4ka, Pi4kb, Pias2, Picalm, Pid1, Piezo1, Pigk, Pigt, Pik3r3,
Pink1, Pip4k2b, Pip5k1a, Pitpna, Pitpnb, Pitrm1, Pja1, Pja2, Pkia, Plaa, Plat, Plcb1, Pld3, Plec, Plekha1, Plekha5, Plekho1, Plk2, Plod3, Plp2, Plpp1, Pls3, Plxna1, Plxnb2, Pml,
Pmp22, Pmpca, Pnkd, Pnpla8, Pofut2, Poldip2, Polr1d, Polr2a, Polr2g, Polr2m, Polr3g, Pomp, Por, Postn, Ppfibp1, Ppib, Ppic, Ppid, Ppig, Ppm1a, Ppm1b, Ppme1, Ppp1ca, Ppp1cb, Ppp1r11,
Ppp1r12a, Ppp1r8, Ppp2ca, Ppp2cb, Ppp2r2a, Ppp2r5c, Ppp2r5d, Ppp3ca, Ppp3cb, Ppp4c, Ppp4r1, Ppp6c, Ppp6r3, Ppt1, Praf2, Prcc, Prdx1, Prdx2, Prdx6, Preb, Prelid1, Prkab1, Prkaca, Prkacb, Prkag1,
Prkar1a, Prkar2a, Prkcd, Prkce, Prkci, Prkd3, Prkra, Prmt1, Prnp, Prpf40a, Prpf6, Prpf8, Prr13, Prrc2a, Prrc2b, Prrc2c, Prrx1, Prune2, Psap, Psd3, Psma1, Psma3, Psma6, Psmb1, Psmb2,
Psmb4, Psmb7, Psmc1, Psmd1, Psmd11, Psmd12, Psmd14, Psmd2, Psmd3, Psmd6, Psmd8, Psme3, Psme4, Psmg2, Ptbp1, Ptbp2, Pten, Ptges3, Ptgfrn, Ptgs1, Ptms, Ptov1, Ptp4a2, Ptpa, Ptpn1,
Ptpn11, Ptpn12, Ptpn23, Ptpn9, Ptpra, Ptprd, Ptprf, Ptprk, Ptprs, Pttg1ip, Puf60, Pum2, Pxdn, Pycr3, Pygo2, Qars1, Qsox1, R3hdm1, R3hdm2, Rab10, Rab18, Rab1a, Rab24, Rab2a, Rab31,
Rab34, Rab35, Rab5a, Rab5c, Rab5if, Rabac1, Rabep1, Rabgap1, Rabgap1l, Rabl6, Rack1, Rad21, Rad23b, Rad9a, Rae1, Raf1, Rai14, Ralb, Ralgapa1, Ralgapb, Ranbp2, Rap1gds1, Rapgef1, Raph1, Rarg,
Rasal2, Rb1cc1, Rbbp4, Rbm17, Rbm18, Rbm25, Rbm39, Rbm6, Rbms1, Rbmxl1, Rbx1, Rc3h2, Rcc2, Rcn2, Rdx, Reep3, Relch, Rere, Retreg3, Rev3l, Rex1bd, Rexo2, Rflnb, Rhoa, Rhoq,
Rhot1, Rimoc1, Riok3, Rit1, Rlim, Rnase4, Rnd3, Rnf10, Rnf11, Rnf114, Rnf130, Rnf14, Rnf146, Rnf187, Rnf2, Rnf20, Rnf213, Rnf38, Rnf4, Rnf41, Rogdi, Rpa1, Rpl15, Rpl32, Rpl37,
Rpl4, Rpl7l1, Rpl8, Rplp0, Rplp1, Rpn1, Rpn2, Rps10, Rps6ka3, Rrbp1, Rrm1, Rrm2, Rrn3, Rsu1, Rtn3, Rtn4, Rufy3, Rxra, Rxrb, Ryk, S100a11, S100a4, S100a6, S100pbp, Sacm1l,
Samd8, Sar1a, Sar1b, Saraf, Sars1, Sav1, Sbf1, Sbf2, Sbno1, Sbno2, Sc5d, Scaf1, Scaf11, Scamp1, Scamp3, Scap, Scarb1, Scarb2, Scd1, Scd2, Scoc, Scp2, Scpep1, Scrn1, Scyl2,
Sdc1, Sdc4, Sdf4, Sdhb, Sdhc, Sdhd, Sec23a, Sec23b, Sec24c, Sec61b, Sec62, Sec63, Seh1l, Sel1l3, Selenof, Selenot, Sema3d, Sema4d, Senp3, Senp6, Septin7, Septin9, Serbp1, Serf2, Serinc1,
Serinc3, Serp1, Serpinb6a, Serpinf1, Serpinh1, Sestd1, Setd5, Setd7, Sf1, Sf3b1, Sf3b3, Sf3b6, Sfxn1, Sh3bgrl, Sh3glb1, Sh3glb2, Sh3kbp1, Sh3pxd2a, Shoc2, Shox2, Sigmar1, Sin3b, Six1, Ski, Skic2,
Skp1, Slbp, Slc12a4, Slc20a1, Slc25a11, Slc25a24, Slc25a3, Slc25a39, Slc25a4, Slc25a5, Slc25a51, Slc29a1, Slc2a1, Slc30a9, Slc35a4, Slc35b2, Slc35e1, Slc38a1, Slc38a10, Slc38a2, Slc38a4, Slc39a1, Slc39a7, Slc43a3, Slc44a1,
Slc44a2, Slc4a2, Slc61a1, Slc6a6, Slc7a1, Smad2, Smap1, Smarca4, Smarca5, Smarcc1, Smarcc2, Smc1a, Smc3, Smc4, Smchd1, Smdt1, Smg7, Smim7, Smu1, Snap47, Snd1, Snrk, Snrpb, Snx1, Snx2,
Snx3, Snx5, Snx6, Snx8, Socs5, Sod2, Son, Sorbs1, Sorbs3, Sort1, Sox11, Sp1, Sp3, Spag9, Sparc, Spart, Spast, Spats2, Specc1, Specc1l, Spg21, Spin1, Spop, Spp1, Spryd3,
Sptan1, Sptbn1, Sptbn2, Sptlc2, Sqle, Sqstm1, Src, Srebf1, Srebf2, Srf, Srgap3, Sri, Srm, Srp72, Srpk1, Srpk2, Srpra, Srrm1, Srrm2, Srsf1, Srsf10, Srsf11, Srsf2, Srsf4, Srsf6,
Srsf7, Srsf9, Ssb, Ssbp2, Ssbp3, Ssr1, Ssr2, Ssr3, Stag2, Stat3, Stau1, Stau2, Stip1, Stk24, Stk38, Stom, Ston1, Strap, Strip1, Strn3, Strn4, Stt3a, Stub1, Stx12, Stx5a,
Sub1, Sugt1, Sumf1, Sumo3, Sun1, Sun2, Supt16, Supt6, Surf4, Suz12, Sympk, Syne1, Synj1, Szrd1, Tab2, Taf1, Taf10, Taf15, Taf6, Tagln2, Tanc2, Taok1, Taok2, Tardbp, Tars1,
Tax1bp1, Tbc1d20, Tbc1d9b, Tbrg1, Tbx15, Tcf12, Tcf20, Tcf25, Tcf4, Tcf7l1, Tcirg1, Tcp1, Tcp11l1, Tdrd7, Tecr, Tef, Tenm3, Tes, Tex261, Tfdp1, Tfg, Tfrc, Tgfbi, Tgfbr2, Tgif1,
Thbs1, Thoc3, Thoc7, Timm17a, Timm8b, Timp3, Tlk1, Tlk2, Tln1, Tm7sf2, Tm9sf1, Tm9sf2, Tm9sf3, Tm9sf4, Tmbim4, Tmed3, Tmed7, Tmeff1, Tmem109, Tmem123, Tmem164, Tmem176a, Tmem183a, Tmem184b, Tmem208,
Tmem234, Tmem256, Tmem259, Tmem33, Tmem43, Tmem59, Tmem63b, Tmem65, Tmem87b, Tmem9, Tmem98, Tmpo, Tmx1, Tnfaip1, Tnfrsf12a, Tnfrsf1a, Tnks2, Tnpo2, Tnpo3, Tnrc18, Tns2, Tns3, Tom1l2, Tomm20, Tomm22,
Tomm70a, Top1, Top2a, Top2b, Topors, Tor1aip2, Tor3a, Tpm2, Tpm4, Tpp1, Tpp2, Tpr, Tprg1l, Tpst1, Tra2a, Traf7, Trafd1, Trak1, Trak2, Tram1, Trappc1, Trappc8, Trim2, Trim28, Trim35,
Trim44, Trip12, Trp53bp1, Trp53inp2, Trpc4ap, Trpm7, Trrap, Tsc22d1, Tsc22d3, Tsn, Tspan3, Tspan31, Tspan4, Tspan5, Tspan7, Tspan9, Ttbk2, Ttc3, Ttll1, Ttll7, Tuba4a, Tubb2a, Tubb2b, Tubb5, Tubb6,
Tubg1, Tulp4, Tusc2, Twf1, Txlna, Txn1, Txn2, Txnip, Txnl1, Uap1, Uba1, Uba2, Uba3, Ubac1, Ubap2, Ubap2l, Ube2b, Ube2d1, Ube2e3, Ube2h, Ube2i, Ube2k, Ube2l6, Ube2n, Ube2q1,
Ube2r2, Ube3a, Ube3b, Ube3c, Ube4a, Ube4b, Ubfd1, Ubqln1, Ubqln4, Ubr3, Ubr4, Ubr5, Ubtf, Ubxn4, Uck2, Ugcg, Ugdh, Uhmk1, Uhrf2, Ulk2, Upf1, Uqcr10, Uqcrc1, Uqcrh, Usb1,
Usp1, Usp11, Usp14, Usp15, Usp19, Usp22, Usp32, Usp33, Usp34, Usp47, Usp48, Usp7, Usp8, Usp9x, Utrn, Vamp2, Vamp3, Vars1, Vasp, Vat1, Vbp1, Vcan, Vcl, Vdac1, Vim,
Vps11, Vps13c, Vps25, Vps26a, Vps26c, Vps29, Vps35, Vps41, Vps4b, Vps53, Vta1, Wac, Wars1, Wasf2, Washc2, Washc5, Wbp11, Wbp1l, Wdr13, Wdr26, Wdr45b, Wdr47, Wdr48, Wdr5, Wipi1,
Wiz, Wnk1, Wtap, Wwp2, Wwtr1, Xbp1, Xpr1, Xrn2, Xtbd1, Yap1, Yars1, Yif1a, Yipf3, Yipf4, Yipf5, Ylpm1, Yme1l1, Ythdf3, Ywhab, Ywhae, Ywhag, Ywhaq, Ywhaz, Zc3h15, Zc3h18,
Zc3h7b, Zcchc24, Zdhhc16, Zdhhc17, Zdhhc5, Zdhhc9, Zeb1, Zfand3, Zfp207, Zfp266, Zfp318, Zfp36l2, Zfp445, Zfp512, Zfp532, Zfp644, Zfp664, Zfp871, Zfp91, Zfr, Zftraf1, Zmat2, Zmiz1, Zmym2, Zmym3,
Zmynd11, Zmynd8, Zranb2, Zswim8, Zyg11b, Zyx

Targets supported by qCLASH (4):
Auts2, Crk, Mrpl28, Serhl

microRNA: mmu-miR-7a-5p
